# NOTCH1 (notch receptor 1) (part 4 of 4)

Organism: Homo sapiens
Source: GTRD 20.06
Method: at least one ChIP-seq meta-cluster of the factor in the promoter, -1000 to +100 bp from the transcription start site

Bound genes, continued:
RAD51AP1 RAD51AP2 RAD51B RAD51D RAD52 RAD54L RAD9A RAD9B RADX RAE1 RAF1 RAG1 RAG2 RAI14 RALB RALBP1 RALGAPA1 RALGAPA2 RALGAPB RALGDS RALGPS1 RALY RANBP1 RANBP10 RANBP17
RANBP2 RANBP3 RANBP3-DT RANBP6 RANBP9 RANGAP1 RAP1GAP RAP1GDS1 RAP2A RAP2B RAP2C-AS1 RAPGEF2 RAPGEF4 RAPGEF5 RARA RARB RARG RARS1 RARS2 RASA3 RASA4 RASAL2 RASAL2-AS1 RASEF RASGEF1B
RASGEF1C RASGRP2 RASGRP3 RASIP1 RASSF1 RASSF4 RASSF5 RASSF7 RAVER1 RB1CC1 RBAK RBAK-RBAKDN RBBP4 RBBP5 RBBP6 RBBP7 RBBP8 RBBP9 RBFA RBFOX2 RBFOX3 RBKS RBL1 RBL2 RBM10
RBM12B RBM12B-DT RBM14 RBM14-RBM4 RBM15 RBM15-AS1 RBM15B RBM17 RBM18 RBM19 RBM22 RBM23 RBM25 RBM26 RBM26-AS1 RBM27 RBM27-POU4F3 RBM28 RBM3 RBM33 RBM33-DT RBM34 RBM38 RBM39 RBM4
RBM41 RBM42 RBM45 RBM48 RBM4B RBM5 RBM6 RBM7 RBM8A RBMS1 RBMS3 RBMS3-AS3 RBMX RBMXL1 RBMXL2 RBP1 RBPJ RBPMS RBPMS-AS1 RBSN RC3H1 RC3H1-DT RC3H2 RCAN1 RCAN2
RCAN2-DT RCBTB2 RCC1 RCC1L RCC2 RCCD1 RCE1 RCL1 RCN1 RCN2 RCN3 RCOR1 RCOR2 RCOR3 RDH10 RDH13 RDH14 RDH5 RDH8 RDUR RDX REC8 RECQL RECQL4 RECQL5
REEP4 REEP5 REEP6 REL RELA RELCH RELL2 RENBP REPIN1 REPIN1-AS1 REPS1 RER1 RERE RESP18 RETREG2 RETREG3 RETSAT REV1 REV3L REX1BD REXO1 REXO2 REXO4 RF02164 RFC1
RFC3 RFC4 RFC5 RFFL RFK RFKP6 RFT1 RFWD3 RFX1 RFX2 RFX3 RFX4 RFX5 RFX5-AS1 RFX6 RFXANK RGL1 RGL2 RGMA RGMB RGMB-AS1 RGN RGP1 RGR RGS10
RGS12 RGS16 RGS2 RGS20 RGS22 RGS3 RGS5 RGS9BP RHBDD1 RHBDD2 RHBDD3 RHBDF1 RHBDF2 RHCE RHEB RHEX RHNO1 RHOB RHOBTB1 RHOBTB2-AS1 RHOBTB3 RHOC RHOF RHOG RHOJ
RHOQ RHOT1P1 RHOT2 RHPN1 RHPN1-AS1 RHPN2 RIBC2 RIC8A RIC8B RICTOR RIDA RIF1 RILPL1 RILPL2 RIMKLB RIMOC1 RIMS1 RIMS2 RIN2 RIN3 RING1 RINT1 RIOK3 RIOX1 RIPK1
RIPK4 RIPOR1 RIPOR3 RIPOR3-AS1 RITA1 RLF RLIG1 RLN1 RLN2 RMC1 RMDN2 RMDN3 RMI1 RMI2 RMND1 RMND5A RMP24 RMP64 RMRP RN7SK RN7SKP11 RN7SKP114 RN7SKP168 RN7SKP175 RN7SKP192
RN7SKP204 RN7SL1 RN7SL167P RN7SL174P RN7SL2 RN7SL200P RN7SL237P RN7SL299P RN7SL346P RN7SL471P RN7SL473P RN7SL507P RN7SL521P RN7SL600P RN7SL692P RN7SL832P RNA5S11 RNA5S12 RNA5SP146 RNA5SP150 RNA5SP152 RNA5SP19 RNA5SP207 RNA5SP266 RNA5SP283
RNA5SP40 RNA5SP432 RNA5SP52 RNA5SP74 RNASE4 RNASE6 RNASEH1 RNASEH1-DT RNASEH2A RNASEH2B RNASEH2C RNASEK RNASEK-C17orf49 RND1 RND3 RNF103 RNF103-CHMP3 RNF11 RNF114 RNF123 RNF125 RNF13 RNF130 RNF139 RNF139-DT
RNF14 RNF141 RNF144B RNF149 RNF14P3 RNF150 RNF157-AS1 RNF166 RNF167 RNF168 RNF180 RNF181 RNF185 RNF187 RNF19A RNF19B RNF2 RNF20 RNF207 RNF213 RNF213-AS1 RNF214 RNF215 RNF216P1 RNF217
RNF217-AS1 RNF220 RNF24 RNF26 RNF31 RNF32 RNF32-DT RNF34 RNF38 RNF39 RNF40 RNF43 RNF44 RNF5 RNF6 RNF7 RNFT1 RNFT1-DT RNFT2 RNGTT RNMT RNPEP RNPS1 RNU1-1 RNU1-2
RNU11 RNU12 RNU2-17P RNU2-2 RNU4-1 RNU4-2 RNU4-59P RNU4ATAC RNU5A-1 RNU5B-1 RNU5E-1 RNU5E-4P RNU5E-6P RNU5F-1 RNU5F-2P RNU5F-7P RNU6-1 RNU6-1000P RNU6-1028P RNU6-1106P RNU6-1231P RNU6-1236P RNU6-148P RNU6-188P RNU6-2
RNU6-204P RNU6-20P RNU6-274P RNU6-544P RNU6-564P RNU6-579P RNU6-677P RNU6-7 RNU6-753P RNU6-782P RNU6-8 RNU6-821P RNU6-836P RNU6-842P RNU6-863P RNU6-9 RNU6-92P RNU6-990P RNU6ATAC RNU6ATAC32P RNU7-1 RNU7-160P RNU7-27P RNU7-46P RNU7-48P
RNVU1-14 RNVU1-15 RNVU1-19 RNVU1-2 RNVU1-21 RNVU1-27 RNVU1-28 RNVU1-2A RNVU1-3 RNVU1-31 RNVU1-6 RNVU1-7 RNY1P9 RNY3 RNY3P2 RNY4 RNY4P18 RO60 ROBO1 ROBO2 ROBO3 ROBO4 ROCK1 ROCK1P1 ROCK2
ROGDI ROMO1 ROR2 RORA-AS1 RORC RP2 RPA1 RPA2 RPAIN RPAP1 RPE RPE65 RPF2 RPGR RPGRIP1L RPIA RPL10A RPL11 RPL12 RPL13 RPL13A RPL13P5 RPL14 RPL15 RPL17P41
RPL18 RPL18A RPL21 RPL21P109 RPL22 RPL22L1 RPL23 RPL23A RPL23AP5 RPL23AP79 RPL24 RPL26 RPL26P8 RPL27 RPL27A RPL28 RPL29 RPL3 RPL30 RPL31 RPL32 RPL32P3 RPL34P17 RPL34P6 RPL35
RPL35A RPL35AP18 RPL36 RPL36A RPL36A-HNRNPH2 RPL36AL RPL37 RPL37A RPL37A-DT RPL39 RPL39L RPL4 RPL6 RPL6P28 RPL7 RPL7AP47 RPL8 RPLP0 RPLP1 RPLP2 RPLP2P4 RPN1 RPN2 RPP14 RPP30
RPP40 RPPH1 RPRD1A RPS11 RPS12 RPS12P6 RPS13 RPS15 RPS15AP23 RPS15P1 RPS16 RPS17 RPS18 RPS19 RPS2 RPS20 RPS21 RPS21-DT RPS21P7 RPS23 RPS24 RPS24P5 RPS25 RPS26 RPS27
RPS27A RPS27L RPS27P22 RPS28 RPS29 RPS2P1 RPS3 RPS3A RPS3AP3 RPS4X RPS4XP16 RPS5 RPS6 RPS6KA2 RPS6KA4 RPS6KA5 RPS6KB1 RPS6KB2 RPS7 RPS8 RPS9 RPTOR RPUSD3 RRAGA RRAGAP1
RRAGC RRAGC-DT RRAGD RRAS RRAS2 RRBP1 RRM1 RRM2 RRM2B RRN3 RRN3P1 RRP15 RRP1B RRP7A RRP8 RRP9 RRS1 RRS1-DT RSBN1 RSBN1L RSF1 RSPH1 RSPH1-DT RSPH14 RSPH3
RSPH4A RSPO2 RSPRY1 RSRC1 RSRC2 RSRP1 RSU1 RTEL1 RTEL1-TNFRSF6B RTF1 RTF2 RTKN RTKN2 RTL8C RTN1 RTN4 RTRAF RTTN RUBCN RUBCNL RUFY1 RUFY2 RUMY1 RUMY2 RUNDC1
RUNDC3A RUNDC3B RUNX1T1 RUNX3 RUSC1 RUSC1-AS1 RUSF1 RUSF1-DT RUVBL1 RUVBL2 RWDD1 RWDD2B RWDD3-DT RWDD4 RXFP4 RYR1 S100A1 S100A10 S100A11 S100A13 S100A16 S100A2 S100A3 S100A4 S1PR1
S1PR2 SAAL1 SAC3D1 SACK1A SACK1D SACM1L SAFB SAFB2 SALL1 SALL4 SAMD11 SAMD12 SAMD13 SAMD4A SAMD4B SAMD5 SAMM50 SAMM50P1 SAMSN1 SAMTOR SANBR SAP130 SAP18 SAP30 SAP30-DT
SAP30BP SAP30L SAP30L-AS1 SAR1A SARAF SARNP SARS2 SART1 SASH1 SASS6 SAT1 SAT1-DT SAT2 SATB2 SAV1 SAXO1 SAXO2 SAXO4 SAXO5 SAXO6 SBDS SBDSP1 SBF2-AS1 SBK2 SBNO1
SBNO1-AS1 SC5D SCAF1 SCAF11 SCAI SCAMP2 SCAMP3 SCAMP4 SCAMP5 SCAND1 SCAPER SCARB1 SCARNA2 SCD SCFD1 SCFD2 SCG3 SCGB1D2 SCGN SCHIP1 SCIN SCLT1 SCLY SCML1 SCN2A
SCN9A SCO1 SCO2 SCOC SCPEP1 SCRIB SCX SCYL1 SCYL3 SDAD1P1 SDC2 SDC3 SDCBP2-AS1 SDCCAG8 SDE2 SDF2 SDF2L1 SDF4 SDHAF1 SDHAF3 SDHAP3 SDHB SDHC SDHD SDR42E1
SEC11A SEC11C SEC13 SEC14L1 SEC1P SEC22A SEC22B SEC22C SEC23A SEC23A-AS1 SEC23B SEC23IP SEC24C SEC24D SEC31A SEC61A1 SEC61A2 SEC61B SECISBP2 SEH1L SEL1L SEL1L2 SEL1L3 SELENBP1 SELENOF
SELENOH SELENOI SELENOM SELENON SELENOO SELENOT SELENOW SEM1 SEMA3A SEMA3F SEMA4A SEMA4B SEMA4F SEMA5A SEMA6A SEMA6C SEMA7A SENCR SENP1 SENP2 SENP3 SENP5 SENP6 SENP8 SEPHS1
SEPSECS SEPTIN10 SEPTIN2 SEPTIN4 SEPTIN4-AS1 SEPTIN5 SEPTIN7 SEPTIN7-DT SEPTIN7P13 SEPTIN7P2 SEPTIN7P9 SEPTIN8 SEPTIN9 SERBP1 SERHL2 SERINC3 SERINC4 SERP1 SERPINB2 SERPINE2 SERPING1 SERPINH1 SERPINI1 SERTAD1 SERTAD2
SERTAD3 SERTAD3-AS1 SESN1 SESN2 SESN3 SETBP1 SETBP1-DT SETD1A SETD3 SETD5 SETDB2 SETMAR SETX SEZ6 SF1 SF3A1 SF3A3 SF3B2 SF3B4 SF3B5 SF3B6 SFMBT1 SFPQ SFR1 SFRP1
SFSWAP SFT2D1 SFTPB SFXN3 SFXN5 SGCE SGF29 SGIP1 SGK1 SGMS1 SGMS2 SGO1 SGO2 SGSH SGSM1 SGSM2 SGSM3 SGTA SH2B1 SH2B2 SH2D3A SH2D3C SH2D5 SH2D6 SH2D7
SH3BGR SH3BGRL3 SH3BP2 SH3BP5L SH3GL1 SH3GL2 SH3GL3 SH3GLB1 SH3KBP1 SH3PXD2B SH3RF1 SH3RF2 SH3TC1 SH3TC2-DT SHANK2 SHARPIN SHBG SHC1 SHCBP1 SHCBP1L SHD SHISA4 SHKBP1 SHLD1 SHLD3
SHMT1 SHMT2 SHOC2 SHPK SHPRH SHROOM2 SHROOM3 SIAE SIAH1 SIAH2 SIDT2 SIGLEC10 SIGMAR1 SIK3 SIL1 SIM1 SIN3A SIN3B SIPA1 SIPA1L2 SIPA1L3 SIRLNT SIRT1 SIRT2 SIRT3
SIRT4 SIRT5 SIRT6 SIVA1 SIX1 SKA1 SKA2 SKA3 SKIC2 SKIC3 SKIC8 SKIDA1 SKIL SKOR1 SKP2 SLAMF7 SLBP SLC10A3 SLC10A7 SLC11A2 SLC12A2 SLC12A2-DT SLC12A4 SLC12A5 SLC12A5-AS1
SLC12A8 SLC13A3 SLC15A1 SLC15A3 SLC15A4 SLC16A1 SLC16A13 SLC16A3 SLC16A5 SLC16A6 SLC16A7 SLC16A8 SLC17A3 SLC17A7 SLC18B1 SLC19A1 SLC19A2 SLC1A4 SLC20A2 SLC22A11 SLC22A16 SLC22A23 SLC22A4 SLC22A5 SLC24A1
SLC24A3 SLC25A1 SLC25A10 SLC25A11 SLC25A12 SLC25A13 SLC25A17 SLC25A19 SLC25A21 SLC25A23 SLC25A25 SLC25A26 SLC25A27 SLC25A28 SLC25A29 SLC25A3 SLC25A32 SLC25A35 SLC25A36 SLC25A37 SLC25A4 SLC25A42 SLC25A44 SLC25A45 SLC25A46
SLC25A51 SLC25A6 SLC26A2 SLC26A4 SLC26A6 SLC27A1 SLC27A3 SLC27A4 SLC27A6 SLC28A2-AS1 SLC29A1 SLC2A1-DT SLC2A11 SLC2A4RG SLC2A6 SLC2A8 SLC2A9 SLC30A1 SLC30A10 SLC30A3 SLC30A5 SLC30A6 SLC30A6-DT SLC30A7 SLC30A9
SLC31A1 SLC31A2 SLC33A1 SLC33A2 SLC34A1 SLC35A1 SLC35A3 SLC35A5 SLC35B1 SLC35B2 SLC35B4 SLC35C1 SLC35D1 SLC35D4 SLC35E1 SLC35E2B SLC35F2 SLC35F5 SLC35H1 SLC36A1 SLC37A2 SLC37A4 SLC38A10 SLC38A12 SLC38A2
SLC38A2-AS1 SLC38A3 SLC38A4-AS1 SLC38A7 SLC38A9 SLC39A1 SLC39A14 SLC39A3 SLC39A4 SLC39A6 SLC39A7 SLC3A2 SLC41A1 SLC41A2 SLC41A3 SLC43A2 SLC44A1 SLC44A2 SLC44A3 SLC45A2 SLC45A3 SLC46A3 SLC4A1AP SLC4A2 SLC4A7
SLC4A8 SLC4A8-AS1 SLC50A1 SLC51A SLC52A2 SLC52A3 SLC5A6 SLC5A7 SLC60A2 SLC60A2-DT SLC61A1 SLC66A1 SLC67A1 SLC67A2 SLC6A17 SLC6A9 SLC71A1 SLC71A2 SLC71A3P SLC7A10 SLC7A11 SLC7A6 SLC7A6OS SLC7A9 SLC8A2
SLC9A1 SLC9A3-OT1 SLC9A8 SLC9D1 SLCO1A2 SLCO4A1 SLCO4A1-AS1 SLCO4C1 SLCO5A1 SLCO5A1-AS1 SLEAR SLF1 SLF2 SLFN12 SLMAP SLPI SLU7 SLX4 SLX4IP SLX9 SMAD2 SMAD3 SMAD5 SMAGP SMAP1
SMAP2 SMARCA1 SMARCA2 SMARCA4 SMARCAD1 SMARCAD1-DT SMARCAL1 SMARCC1 SMARCC2 SMARCD2 SMC1B SMC4 SMC5 SMC6 SMCHD1 SMCO4 SMCR8 SMG1 SMG1P1 SMG1P3 SMG1P5 SMG5 SMG6 SMG7 SMG7-AS1
SMG8 SMG9 SMIM10L2A SMIM12 SMIM13 SMIM14 SMIM14-DT SMIM15 SMIM19 SMIM2-AS1 SMIM20 SMIM26 SMIM29 SMIM30 SMIM5 SMIM7 SMPD3 SMPD4 SMPD4BP SMU1 SMUG1 SMURF2 SMYD1 SMYD3 SMYD3-AS1
SMYD4 SNAI3-AS1 SNAP23 SNAP25-AS1 SNAP47 SNAPC2 SNAPC3 SNAPC4 SNAPC5 SNAPIN SNCA SNCB SND1 SNF8 SNHG1 SNHG10 SNHG11 SNHG12 SNHG16 SNHG17 SNHG18 SNHG19 SNHG25 SNHG26 SNHG29
SNHG3 SNHG31 SNHG32 SNHG33 SNHG4 SNHG5 SNHG7 SNHG8 SNIP1 SNORA13 SNORA14B SNORA16A SNORA17B SNORA21 SNORA24 SNORA26 SNORA31B SNORA4 SNORA48 SNORA50C SNORA57 SNORA63 SNORA73A SNORA73B SNORA78
SNORA7A SNORA80B SNORD101 SNORD104 SNORD12C SNORD13 SNORD15A SNORD25 SNORD26 SNORD27 SNORD35B SNORD42B SNORD43 SNORD45C SNORD46 SNORD48 SNORD54 SNORD55 SNORD59A SNORD60 SNORD84 SNORD93 SNRNP200 SNRNP25 SNRNP40
SNRNP48 SNRNP70 SNRPA SNRPA1 SNRPA1-DT SNRPB SNRPB2 SNRPC SNRPD1 SNRPD2 SNRPD3 SNRPE SNRPN SNU13 SNUPN SNURF SNW1 SNX1 SNX10 SNX11 SNX12 SNX13 SNX14 SNX16 SNX17
SNX18 SNX18P2 SNX19 SNX21 SNX25 SNX27 SNX29 SNX3 SNX32 SNX5 SNX6 SNX8 SNX9 SOAT1 SOCS2 SOCS2-AS1 SOCS4 SOCS5 SOCS7 SOD1 SOD2 SOHLH2 SON SORBS2 SORBS3
SORD SORT1 SOS1 SOS2 SOWAHC SOX1 SOX12 SOX13 SOX2-OT SOX6 SOX8 SOX9-AS1 SP1 SP2 SP4 SP5 SPA17 SPACA1 SPACA4 SPACA5 SPACA6 SPACA7 SPAG1 SPAG16 SPAG4
SPAG5 SPAG7 SPARC SPAST SPATA1 SPATA16 SPATA17 SPATA2 SPATA20 SPATA3 SPATA3-AS1 SPATA33 SPATA4 SPATA41 SPATA6 SPATA7 SPATC1L SPATS1 SPATS2 SPC24 SPC25 SPCS1 SPCS2 SPCS3 SPDL1
SPECC1 SPECC1-DT SPECC1L SPEF1 SPEF2 SPHK1 SPHK2 SPIB SPIN1 SPIN2A SPIN2B SPINDOC SPINT2 SPIRE1 SPIRE2 SPNS1 SPO11 SPOP SPOPL SPOUT1 SPPL2A SPPL2B SPPL3 SPR SPRED1
SPRED2 SPRED3 SPRING1 SPRTN SPRY1 SPRY2 SPRY4 SPRYD3 SPRYD4 SPSB3 SPSB4 SPTA1 SPTAN1 SPTBN4 SPTLC1 SPTLC2 SPTY2D1 SQLE SQLE-DT SQSTM1 SRA1 SRBD1 SRC SRCAP SRD5A1
SRD5A3 SRD5A3-AS1 SREBF2 SREK1 SREK1IP1 SRF SRFBP1 SRGAP1 SRGAP2 SRGAP2C SRGAP3 SRI SRM SRP14 SRP14-DT SRP19 SRP68 SRP72 SRP9 SRPK1 SRPK2 SRPRA SRPRB SRPX SRRD
SRRM1 SRRM2 SRRM2-AS1 SRRM5 SRRT SRSF1 SRSF10 SRSF11 SRSF2 SRSF3 SRSF5 SRSF6 SRSF7 SRSF9 SRXN1 SS18 SS18L2 SSBP1 SSBP2 SSBP3 SSH1 SSH2 SSNA1 SSPN-AS1 SSR1
SSR1P2 SSR2 SSR3 SSR4 SSRP1 SSU72 SSU72-AS1 SSUH2 SSX2IP ST13 ST20 ST3GAL1 ST3GAL2 ST3GAL3 ST3GAL5 ST3GAL6 ST6GAL1 ST6GALNAC2 ST6GALNAC4 ST6GALNAC6 ST7L ST8SIA4 STAB1 STAG2 STAG3
STAG3L3 STAG3L4 STAG3L5P STAM STAM-DT STAM2 STAMBP STAP2 STARD10 STARD3NL STARD4 STARD5 STARD6 STARD7 STARD9 STAT1 STAT2 STAT3 STAT6 STAU1 STAU2-AS1 STC2 STEAP1 STEEP1 STIL
STIM1 STIM1-AS1 STIM2 STIM2-AS1 STING1 STIP1 STK10 STK11 STK11IP STK16 STK17B STK24 STK25 STK3 STK32A STK32C STK33 STK35 STK38L STK4 STK4-DT STK40 STMN1 STMN3 STMP1
STOML2 STON1 STON1-GTF2A1L STON2 STOX1 STOX2 STPG1 STPG4 STRA6 STRADA STRADB STRIP2 STRN STRN3 STRN4 STT3A STT3A-AS1 STT3B STX12 STX16 STX16-NPEPL1 STX18 STX18-AS1 STX4 STX5
STX5-DT STX6 STX7 STX8 STXBP1 STXBP3 STXBP4 STXBP5-AS1 STYX STYXL1 SUB1 SUCO SUDS3 SUFU SUGCT SUGP1 SUGP2 SUGT1 SUGT1-DT SUGT1P1 SUGT1P3 SUGT1P4-STRA6LP SUGT1P4-STRA6LP-CCDC180 SULF2 SULT1A1
SULT1A2 SULT1B1 SULT6B1 SUMF2 SUMO2 SUN1 SUN2 SUOX SUPT20H SUPT20HL2 SUPT4H1 SUPT5H SUPT6H SUPT7L SUPV3L1 SURF1 SURF2 SUSD4 SUSD5 SUV39H1 SUZ12 SV2B SVIL-AS1 SVIP SVOP
SWAP70 SWSAP1 SWT1 SYAP1 SYBU SYCE1L SYCE2 SYCP2 SYF2 SYMPK SYNC SYNE1 SYNE2 SYNE4 SYNGAP1 SYNGR2 SYNGR4 SYNJ1 SYNJ2BP SYNJ2BP-COX16 SYNPO SYS1 SYS1-DBNDD2 SYT1 SYT16
SYT17 SYT3 SYT5 SYT8 SYT9-AS1 SYTL2 SYVN1 SZRD1 TAB1 TAB3 TAC1 TACC1 TACC2 TACC3 TACO1 TACR1 TACSTD2 TADA2B TADA3 TAF1 TAF10 TAF12 TAF13 TAF15 TAF1A
TAF1A-AS1 TAF1B TAF1C TAF2 TAF3 TAF4 TAF6L TAF7 TAF8 TAF9 TAF9B TAFA2 TAFA4 TAFAZZIN TAGAP-AS1 TAGLN2 TAGLN3 TAMALIN TAMM41 TANC1 TANGO2 TANGO6 TAOK1 TAPBP TAPBPL
TARBP1 TARBP2 TARDBP TARM1 TARS1 TARS2 TAS1R1 TASOR TASOR2 TASP1 TATDN1 TATDN2 TATDN3 TAX1BP1-AS1 TAX1BP3 TBATA TBC1D1 TBC1D10A TBC1D10B TBC1D13 TBC1D14 TBC1D16 TBC1D17 TBC1D19 TBC1D2
TBC1D20 TBC1D22A TBC1D22B TBC1D23 TBC1D25 TBC1D2B TBC1D31 TBC1D4 TBC1D8B TBC1D9 TBCA TBCB TBCCD1 TBCD TBCK TBK1 TBL1X TBL1XR1 TBL3 TBP TBPL1 TBX2 TBX20 TBX3 TBX4
TBX6 TBXAS1 TC2N TCAF1 TCAM1P TCEA1 TCEA2 TCEAL5 TCEANC TCEANC2 TCERG1 TCF12 TCF15 TCF19 TCF25 TCF3 TCF4 TCF7 TCF7L2 TCHP TCN1 TCP1 TCP11L2 TCTN1 TCTN2
TCTN3 TDG TDP1 TDP2 TDRD12 TDRD15 TDRD3 TDRD5 TDRKH TDRKH-AS1 TEAD3 TEAD4 TECPR1 TECPR2 TECR TEDC1 TEDC2 TEF TEFM TEKT3 Telomerase-vert TEN1 TEN1-CDK3 TENM2 TENM3
TENT4A TENT5A TENT5B TENT5C TENT5C-DT TEP1 TEPSIN TERC TERF1 TERF2 TES TESK2 TESPA1 TET3 TEX10 TEX14BP TEX19 TEX2 TEX22 TEX29 TEX30 TEX9 TF TFAM TFAP2A
TFAP4 TFB1M TFB2M TFCP2 TFDP2 TFE3 TFEB TFEC TFG TFIP11 TFIP11-DT TFPI TFPT TFRC TG TGDS TGFA TGFB1I1 TGFB2 TGFBR3 TGIF1 TGM2 TGM5 TGS1 THADA
THAP1 THAP10 THAP11 THAP12 THAP4 THAP5 THAP7 THAP7-AS1 THAP8 THAP9 THAP9-AS1 THBS1 THBS3 THBS3-AS1 THEM4 THEM6 THNSL1 THOC1 THOC2 THOC3 THOC5 THOC6 THRAP3 THRB THSD7A
THTPA THUMPD1 THUMPD2 THUMPD3 THUMPD3-AS1 THYN1 TIAL1 TIAM1 TIAM1-AS1 TICAM2 TICRR TIGD1 TIGD3 TIGD4 TIGD5 TIGD6 TIGD7 TIGIT TIMCC TIMM10 TIMM10B TIMM13 TIMM17A TIMM17B TIMM21
TIMM22 TIMM23 TIMM23B TIMM29 TIMM44 TIMM50 TIMM8A TIMM8B TIMM9 TIMMDC1 TIMP1 TINF2 TIPE1 TIPIN TJAP1 TJP3 TK1 TKFC TKT TLCD1 TLCD2 TLCD3B TLE1 TLE1-DT TLE3
TLE4 TLE5 TLE6 TLE7 TLK2 TLL2 TLN1 TLN2 TLNRD1 TLR1 TLR4 TLR9 TLX3 TM2D1 TM2D2 TM4SF1 TM4SF1-AS1 TM4SF19-AS1 TM7SF2 TM7SF3 TM9SF1 TM9SF2 TM9SF3 TM9SF4 TMA16
TMA7 TMBIM1 TMBIM4 TMBIM6 TMC1 TMC4 TMC6 TMC7 TMCC2 TMCO1 TMCO6 TMED1 TMED10 TMED2 TMED5 TMED9 TMEM101 TMEM102 TMEM105 TMEM106B TMEM107 TMEM108 TMEM109 TMEM109-DT TMEM11
TMEM11-DT TMEM115 TMEM116 TMEM120A TMEM121 TMEM126A TMEM126B TMEM127 TMEM128 TMEM129 TMEM131 TMEM132A TMEM132D TMEM134 TMEM135 TMEM138 TMEM141 TMEM143 TMEM144 TMEM147 TMEM147-AS1 TMEM14A TMEM14B TMEM14B-DT TMEM14C
TMEM150A TMEM156 TMEM160 TMEM161A TMEM161B TMEM161B-DT TMEM165 TMEM167A TMEM167B TMEM167B-DT TMEM170A TMEM175 TMEM177 TMEM179B TMEM18 TMEM18-DT TMEM182 TMEM183A TMEM184A TMEM184C TMEM185A TMEM186 TMEM200C TMEM203 TMEM205
TMEM208 TMEM209 TMEM214 TMEM217 TMEM218 TMEM219 TMEM220 TMEM225B TMEM229B TMEM230 TMEM231 TMEM235 TMEM237 TMEM242 TMEM243 TMEM245 TMEM250 TMEM252 TMEM254 TMEM255A TMEM255B TMEM256 TMEM258 TMEM259 TMEM260
TMEM263 TMEM263-DT TMEM267 TMEM271 TMEM30A-DT TMEM33 TMEM38A TMEM39A TMEM40 TMEM41A TMEM42 TMEM43 TMEM45A TMEM50A TMEM50B TMEM52 TMEM53 TMEM59 TMEM59L TMEM60 TMEM63A TMEM64 TMEM65 TMEM67 TMEM68
TMEM69 TMEM70 TMEM71 TMEM72-AS1 TMEM74 TMEM79 TMEM86A TMEM87A TMEM87B TMEM8B TMEM9 TMEM91 TMEM94 TMEM97 TMEM9B TMF1 TMOD2 TMOD3 TMPO TMPOP2 TMPRSS12 TMPRSS7 TMSB10 TMSB15A TMSB15B
TMSB4X TMTC3 TMTC4 TMUB1 TMX2 TMX2-CTNND1 TMX3 TMX4 TNFAIP1 TNFRSF11B TNFRSF19 TNFSF15 TNFSF9 TNIP1 TNIP3 TNKS TNNC2 TNNI3 TNNT1 TNNT3 TNPO1 TNPO2 TNPO3 TNRC18 TNRC6A
TNRC6B TNRC6C TNS2 TNS2-AS1 TNS3 TOB1 TOB1-AS1 TOB2 TOE1 TOGARAM1 TOLLIP TOM1 TOM1L2 TOMM20 TOMM22 TOMM40 TOMM5 TOMM7 TOP1 TOP1MT TOP2A TOP2B TOP3A TOP3B TOP6BL
TOR1A TOR1AIP1 TOR1AIP2 TOR1B TOR2A TOR3A TOX2 TOX4 TP53 TP53BP1 TP53BP2 TP53INP1 TP53TG1 TP53TG5 TPCN1 TPCN2 TPD52 TPD52L2 TPGS1 TPI1P2 TPM1 TPM2 TPM3 TPM3P9 TPM4
TPMT TPP1 TPP2 TPPP TPR TPRA1 TPRG1L TPRKB TPRN TPST1 TPST2 TPX2 TRA2A TRA2B TRABD TRABD-AS1 TRADD TRAF1 TRAF2 TRAF3 TRAF3IP2 TRAF3IP2-AS1 TRAF6 TRAF7 TRAFD1
TRAK2 TRAM1 TRAM2 TRAM2-AS1 TRAP1 TRAPPC1 TRAPPC10 TRAPPC11 TRAPPC13 TRAPPC2 TRAPPC2B TRAPPC3 TRAPPC4 TRAPPC6A TRAPPC6B TRAPPC8 TRAPPC9 TRAV14DV4 TRBJ2-7 TRBV26OR9-2 TRCR1 TRDMT1 TREX1 TREX2 TRGJ1
TRGJP1 TRGJP2 TRGV5P TRGV7 TRIAP1 TRIB1 TRIB2 TRIDDENT TRIM11 TRIM14 TRIM16 TRIM16L TRIM2 TRIM23 TRIM24 TRIM25 TRIM26 TRIM27 TRIM29 TRIM3 TRIM33 TRIM35 TRIM36 TRIM37 TRIM4
TRIM41 TRIM45 TRIM46 TRIM47 TRIM5 TRIM50 TRIM52 TRIM65 TRIM67 TRIM68 TRIM69 TRIM7 TRIM8 TRIM9 TRIO TRIP10 TRIP11 TRIP12 TRIP4 TRIQK TRIR TRMO TRMT10A TRMT10B TRMT10C
TRMT112 TRMT13 TRMT1L TRMT2A TRMT44 TRMT6 TRMT61A TRMT61B TRMU TRNP1 TRNT1 TROAP TRPC1 TRPC4AP TRPC6 TRPM2 TRPM3 TRPM4 TRPV2 TRUB1 TSACC TSC1 TSC2 TSC22D1 TSC22D2
TSC22D4 TSEN15 TSEN2 TSEN34 TSEN54 TSFM TSG101 TSGA10 TSLIG1 TSLIG2 TSLIG3B TSLIG3C TSN TSNARE1 TSNAX TSNAX-DISC1 TSNAX-DT TSNAXIP1 TSPAN1 TSPAN11 TSPAN12 TSPAN13 TSPAN15 TSPAN17 TSPAN31
TSPAN33 TSPAN4 TSPAN5 TSPAN9 TSPEAR TSPYL1 TSPYL2 TSPYL5 TSR1 TSR2 TSR3 TSSC4 TSSK6 TSTD1 TSTD2 TSTD3 TTBK1 TTBK2 TTC13 TTC14 TTC14-DT TTC16 TTC17 TTC19 TTC21B
TTC23 TTC23L TTC23L-AS1 TTC27 TTC28 TTC28-AS1 TTC3 TTC32 TTC33 TTC38 TTC39A TTC39C TTC4 TTC41P TTC5 TTC7A TTC7B TTC7B-AS1 TTC8 TTC9 TTC9-DT TTC9B TTC9C TTI2 TTK
TTLL1-AS1 TTLL12 TTLL3 TTLL4 TTLL5 TTLL7 TTLL9 TTYH1 TTYH2 TTYH3 TUBA1B TUBB TUBB1 TUBB2A TUBB4A TUBB4B TUBB6 TUBD1 TUBE1 TUBG1 TUBGCP2 TUBGCP3 TUBGCP5 TUBGCP6 TUFM
TUFT1 TULP1 TULP3 TUSC2 TUT1 TVP23B TXLNG TXN TXN2 TXNDC11 TXNDC12 TXNDC15 TXNDC16 TXNDC17 TXNDC5 TXNDC9 TXNIP TXNL1 TXNL4A TXNL4B TXNRD2 TYK2 TYMS TYMSP2 TYW1
TYW1B TYW3 TYW5 TZMP1 U2AF1L4 U2AF2 U2SURP U2SURP-AS1 U47924.2 U62317.1 U62631.1 UACA UAP1 UBA1 UBA2 UBA3 UBA5 UBA52 UBA52P9 UBA6 UBA6-DT UBAC1 UBAC2 UBAC2-AS1 UBALD1
UBALD2 UBAP1 UBAP1L UBAP2 UBAP2L UBB UBC UBE2A UBE2B UBE2C UBE2D1 UBE2D2 UBE2D3 UBE2D4 UBE2E2-DT UBE2F UBE2F-SCLY UBE2H UBE2I UBE2J1 UBE2L3 UBE2N UBE2O UBE2Q1 UBE2Q2
UBE2Q2P1 UBE2R2 UBE2S UBE2T UBE2V1 UBE2W UBE2Z UBE3A UBE3B UBE4A UBE4B UBFD1 UBIAD1 UBL3 UBL5 UBL7 UBL7-DT UBN1 UBN2 UBOX5 UBP1 UBQLN1 UBQLN1-AS1 UBQLN2 UBQLN4
UBR1 UBR2 UBR4 UBR5 UBR7 UBTD1 UBTD2 UBTF UBXN1 UBXN11 UBXN2A UBXN2B UBXN4 UBXN6 UBXN7 UBXN8 UCHL1 UCHL1-DT UCHL3 UCHL5 UCK1 UCK2 UCKL1 UCP2 UEVLD
UFC1 UFD1 UFD1-AS1 UFSP2 UGCG UGGT1 UGGT2 UGP2 UHMK1 UHRF1 UHRF2 UIMC1 ULK1 ULK2 ULK3 ULK4 UMPS UNC13B UNC13D UNC50 UNC5B UNC79 UNC93B1 UNG UNK
UNKL UNKL-AS1 UPF1 UPF2 UPF3A UPF3B UPP1 UPRT UQCC1 UQCC2 UQCC3 UQCC4 UQCC5 UQCC6 UQCR10 UQCRBP2 UQCRC2 UQCRFS1-DT UQCRH UQCRQ URB2 URGCP URM1 UROD USB1
USE1 USF1 USF2 USF3 USH1G USHBP1 USO1 USP1 USP11 USP12 USP13 USP14 USP15 USP16 USP2 USP2-AS1 USP20 USP21 USP3 USP3-AS1 USP30 USP31 USP32 USP34 USP34-DT
USP35 USP36 USP38 USP38-DT USP39 USP4 USP40 USP42 USP44 USP48 USP5 USP54 USP7 USP7-AS1 USP8 USP9X USPL1 UTP11 UTP14A UTP15 UTP18 UTP23 UTP3 UTP4 UTRN
UVRAG UVSSA VAC14 VAMP1 VAMP4 VAMP7 VAMP8 VANGL1 VANGL2 VAPA VARS1 VARS2 VASH2 VASP VAT1 VAV2 VAV3 VAV3-AS1 VBP1 VCAM1 VCAN VCAN-AS1 VCF2 VCL VCP
VCPIP1 VCPKMT VCX VCX3B VDAC2 VDAC3 VEGFA VENTXP1 VEPH1 VEZF1 VEZT VGF VGLL3 VGLL4 VHL VIM VIM-AS1 VIPAS39 VIPR1 VIRMA VIRMA-DT VKORC1 VLDLR VLDLR-AS1 VMA12
VMA22 VMAC VMP1 VOPP1 VPS11 VPS13A-AS1 VPS13B VPS13B-DT VPS13D VPS16 VPS18 VPS26B VPS26C VPS28 VPS29 VPS33A VPS35 VPS35L VPS36 VPS37A VPS37B VPS37D VPS39 VPS45 VPS4B
VPS50 VPS51 VPS52 VPS53 VPS8 VPS9D1 VRK1 VRK3 VSIG10 VSIG2 VSIR VSTM2A VSTM2L VTA1 VTI1B VTRNA1-1 VTRNA1-2 VWA3B VXN WAPL WAPL-DT WARS1 WARS2 WARS2-AS1 WAS
WASF1 WASF2 WASF3 WASHC2A WASHC3 WASHC4 WASHC5 WASL WBP1 WBP11 WBP2 WDCP WDFY1 WDFY2 WDHD1 WDPCP WDR1 WDR11 WDR11-DT WDR12 WDR13 WDR17 WDR19 WDR20 WDR24
WDR25 WDR26 WDR27 WDR3 WDR31 WDR36 WDR37 WDR38 WDR4 WDR41 WDR43 WDR45 WDR46 WDR48 WDR5 WDR53 WDR55 WDR59 WDR6 WDR62 WDR7 WDR70 WDR74 WDR76 WDR81
WDR82 WDR83 WDR87 WDR87BP WDR89 WDR90 WDR91 WDR93 WDR97 WDTC1 WEE1 WEE2-AS1 WFDC3 WFDC8 WFS1 WHAMM WHR1 WHSC1L2P WIPF1 WIPF2 WIPI1 WIPI2 WIZ WNK1 WNK2
WNK3 WNT10A WNT7A WRAP53 WRAP73 WRN WRNIP1 WSB1 WSB2 WTAP WTIP WWC1 WWC2-AS1 WWC3 WWOX WWP1 WWP2 WWTR1 WWTR1-AS1 XAB2 XBP1 XIAP XIAPP3 XIST XKR4
XKR9 XPC XPNPEP3 XPO1 XPO4 XPO5 XPO6 XPO7 XPOT XPOTP1 XPR1 XRCC2 XRCC3 XRCC4 XRCC5 XRCC6 XRN2 XRRA1 XTBD1 XXYLT1 XYLT1 YAE1 YAE1-DT YAP1 YAP1-DT
YBEY YBX2 YBX3 YDJC YIF1A YIF1B YIPF1 YIPF2 YIPF4 YIPF6 YJU2 YJU2B YKT6 YLPM1 YME1L1 YOD1 YPEL1 YPEL2 YPEL4 YPEL5 YRDC YRDCP1 YTHDC1 YTHDC2 YTHDF2
YTHDF3 YWHAB YWHAG YWHAQ YWHAZ YY1 YY1AP1 Y_RNA Z82244.2 Z93241.1 Z93930.2 Z94721.1 Z97205.2 Z98752.4 Z99572.1 Z99758.1 Z99774.1 Z99943.1 ZBED1 ZBED11 ZBED3 ZBED3-AS1 ZBED4 ZBED6 ZBED8L
ZBP1 ZBTB10 ZBTB11-AS1 ZBTB12 ZBTB17 ZBTB18 ZBTB20 ZBTB22 ZBTB3 ZBTB35 ZBTB37 ZBTB38 ZBTB39 ZBTB4 ZBTB40 ZBTB41 ZBTB43 ZBTB44 ZBTB44-DT ZBTB45 ZBTB46 ZBTB48 ZBTB5 ZBTB7A ZBTB7B
ZBTB8B ZC2HC1A ZC2HC1C ZC3H10 ZC3H11A ZC3H12A ZC3H12C ZC3H13 ZC3H14 ZC3H15 ZC3H3 ZC3H6 ZC3H7A ZC3H7B ZC3H8 ZC3HAV1 ZC3HC1 ZC4H2 ZCCHC10 ZCCHC17 ZCCHC18 ZCCHC2 ZCCHC3 ZCCHC4 ZCCHC7
ZCCHC8 ZCCHC9 ZCWPW1 ZCWPW2 ZDBF2 ZDHHC1 ZDHHC11 ZDHHC12 ZDHHC13 ZDHHC14 ZDHHC16 ZDHHC17 ZDHHC2 ZDHHC20 ZDHHC23 ZDHHC24 ZDHHC3 ZDHHC4 ZDHHC5 ZDHHC7 ZEB1 ZEB2 ZEB2-AS1 ZER1 ZFAND2A
ZFAND2A-DT ZFAND2B ZFAND3 ZFAND3-DT ZFAND4 ZFAND5 ZFAND6 ZFAS1 ZFAT ZFC3H1 ZFHX2 ZFHX3-AS1 ZFHX4-AS1 ZFP1 ZFP14 ZFP2 ZFP28 ZFP28-DT ZFP3 ZFP3-DT ZFP30 ZFP36 ZFP36L2 ZFP37 ZFP41
ZFP57 ZFP64 ZFP69 ZFP69B ZFP82 ZFP90 ZFP91 ZFP91P1 ZFPL1 ZFPM2 ZFR ZFTA ZFTRAF1 ZFX ZFX-AS1 ZFYVE1 ZFYVE16 ZFYVE19 ZFYVE21 ZFYVE26 ZFYVE28 ZGPAT ZHX1 ZHX1-C8orf76 ZHX2
ZIC1 ZIC3 ZIK1 ZKSCAN1 ZKSCAN2 ZKSCAN2-DT ZKSCAN5 ZKSCAN8 ZMAT2 ZMAT4 ZMAT5 ZMPSTE24 ZMYM1 ZMYM2 ZMYM4 ZMYM5 ZMYM6 ZMYND15 ZMYND8 ZNF10 ZNF100 ZNF101 ZNF106 ZNF107 ZNF112
ZNF12 ZNF121 ZNF133 ZNF134 ZNF136 ZNF138 ZNF14 ZNF140 ZNF141 ZNF143 ZNF143-AS1 ZNF146 ZNF148 ZNF155 ZNF16 ZNF160 ZNF165 ZNF169 ZNF17 ZNF174 ZNF180 ZNF181 ZNF182 ZNF184 ZNF189
ZNF19 ZNF195 ZNF2 ZNF20 ZNF200 ZNF202 ZNF205 ZNF207 ZNF211 ZNF212 ZNF213 ZNF213-AS1 ZNF214 ZNF219 ZNF22-AS1 ZNF221 ZNF223 ZNF224 ZNF225 ZNF225-AS1 ZNF226 ZNF227 ZNF229 ZNF23 ZNF230
ZNF230-DT ZNF232 ZNF232-AS1 ZNF234 ZNF235 ZNF236-DT ZNF239 ZNF24 ZNF248 ZNF25 ZNF25-DT ZNF250 ZNF251 ZNF252P ZNF252P-AS1 ZNF253 ZNF254 ZNF256 ZNF257 ZNF26 ZNF260 ZNF263 ZNF267 ZNF268 ZNF271P
ZNF273 ZNF274 ZNF276 ZNF277 ZNF280D ZNF281 ZNF282 ZNF283 ZNF284 ZNF285 ZNF286A ZNF286B ZNF295-AS1 ZNF3 ZNF30 ZNF302 ZNF304 ZNF316 ZNF317 ZNF318 ZNF32 ZNF322 ZNF324 ZNF324B ZNF329
ZNF331 ZNF334 ZNF335 ZNF337 ZNF33A ZNF33B ZNF34 ZNF341 ZNF341-AS1 ZNF343 ZNF345 ZNF346 ZNF350 ZNF354A ZNF354B ZNF354C ZNF358 ZNF367 ZNF37A ZNF37BP ZNF382 ZNF383 ZNF384 ZNF385A ZNF385D
ZNF394 ZNF396 ZNF397 ZNF398 ZNF408 ZNF41 ZNF414 ZNF416 ZNF417 ZNF419 ZNF420 ZNF423 ZNF425 ZNF426 ZNF426-DT ZNF43 ZNF430 ZNF431 ZNF432 ZNF433-AS1 ZNF436 ZNF436-AS1 ZNF438 ZNF439 ZNF44
ZNF440 ZNF441 ZNF442 ZNF443 ZNF444 ZNF446 ZNF449 ZNF45 ZNF451 ZNF454 ZNF460 ZNF460-AS1 ZNF461 ZNF470 ZNF470-DT ZNF471 ZNF473 ZNF486 ZNF487 ZNF488 ZNF490 ZNF491 ZNF492 ZNF493 ZNF500
ZNF501 ZNF502 ZNF503 ZNF506 ZNF507 ZNF510 ZNF512 ZNF513 ZNF514 ZNF517 ZNF518A ZNF519 ZNF524 ZNF526 ZNF527 ZNF529 ZNF529-AS1 ZNF530 ZNF540 ZNF542P ZNF543 ZNF546 ZNF547 ZNF548 ZNF549
ZNF550 ZNF551 ZNF552 ZNF554 ZNF555 ZNF557 ZNF558 ZNF559 ZNF559-ZNF177 ZNF562 ZNF563 ZNF564 ZNF565 ZNF566 ZNF566-AS1 ZNF567 ZNF568 ZNF569 ZNF56P ZNF57 ZNF570 ZNF571 ZNF571-AS1 ZNF573 ZNF574
ZNF576 ZNF577 ZNF578 ZNF579 ZNF580 ZNF581 ZNF582 ZNF582-DT ZNF583 ZNF584 ZNF585A ZNF585B ZNF586 ZNF587 ZNF587B ZNF589 ZNF592 ZNF593 ZNF594 ZNF594-DT ZNF596 ZNF597 ZNF599 ZNF605 ZNF606
ZNF606-AS1 ZNF607 ZNF608 ZNF609 ZNF611 ZNF613 ZNF614 ZNF615 ZNF621 ZNF622 ZNF623 ZNF624 ZNF625 ZNF626 ZNF627 ZNF628 ZNF629 ZNF630 ZNF638 ZNF639 ZNF641 ZNF644 ZNF646 ZNF649 ZNF649-AS1
ZNF653 ZNF654 ZNF655 ZNF658 ZNF66 ZNF664 ZNF667 ZNF667-AS1 ZNF668 ZNF669 ZNF670 ZNF670-ZNF695 ZNF672 ZNF674 ZNF674-AS1 ZNF675 ZNF677 ZNF680 ZNF681 ZNF682 ZNF684 ZNF687 ZNF687-AS1 ZNF688 ZNF69
ZNF691 ZNF691-DT ZNF692 ZNF692-DT ZNF695 ZNF696 ZNF697 ZNF699 ZNF7 ZNF700 ZNF703 ZNF706 ZNF71 ZNF710 ZNF714 ZNF717 ZNF718 ZNF721 ZNF724 ZNF726 ZNF727 ZNF730 ZNF732 ZNF736 ZNF737
ZNF738 ZNF74 ZNF747 ZNF747-DT ZNF749 ZNF750 ZNF75A ZNF75D ZNF76 ZNF761 ZNF763 ZNF764 ZNF767P ZNF768 ZNF77 ZNF770 ZNF772 ZNF773 ZNF774 ZNF775 ZNF775-AS1 ZNF776 ZNF780A ZNF781 ZNF782
ZNF784 ZNF786 ZNF787 ZNF789 ZNF79 ZNF790 ZNF790-AS1 ZNF791 ZNF792 ZNF793 ZNF793-AS1 ZNF799 ZNF8 ZNF8-DT ZNF8-ERVK3-1 ZNF805 ZNF808 ZNF814 ZNF816 ZNF816-ZNF321P ZNF821 ZNF823 ZNF826P ZNF829 ZNF83
ZNF830 ZNF833P ZNF835 ZNF837 ZNF839 ZNF84 ZNF84-DT ZNF844 ZNF845 ZNF85 ZNF850 ZNF850-DT ZNF860 ZNF862 ZNF865 ZNF875 ZNF878 ZNF879 ZNF892 ZNF90 ZNF91 ZNF92 ZNF93 ZNF98 ZNF99
ZNFX1 ZNG1E ZNHIT3 ZNRD2 ZNRF2 ZPLD2P ZRANB2 ZRANB2-DT ZRANB3 ZRSR2 ZSCAN1 ZSCAN16-AS1 ZSCAN18 ZSCAN2 ZSCAN20 ZSCAN21 ZSCAN22 ZSCAN23 ZSCAN25 ZSCAN26 ZSCAN30 ZSCAN32 ZSCAN5A ZSCAN5A-AS1 ZSCAN9
ZSWIM1 ZSWIM3 ZSWIM4 ZSWIM6 ZSWIM7 ZSWIM8 ZSWIM9 ZUP1 ZW10 ZWILCH ZWINT ZYX ZZEF1 ZZZ3
